Relations of Homo sapiens TBL1XR1 in MSigDB transcription factor motif sets, through Pathway Commons

TBL1XR1 has its expression controlled by CDX2; ESRRA; ETS2; FOXD3; FOXO4; IRF1; LEF1; NR3C1; PGR; SF1; SOX5; SOX9; TCF4.